# 18713946-Table2

Organism: Homo sapiens
Source: Harmonizome dataset GeneSigDB Published Gene Signatures
Set type: PubMedID
Association: gene-PubMedID associations by PubMedID of publication reporting gene signature
Measurement: association by data aggregation

Genes (22):
HELLS, MCM4, RFC4, ARHGAP24, MKI67, CCNB1, PDE4DIP, GMNN, MCM10, CDT1, CHAF1A, ZBTB10, SLC17A5, SKP2, ZBTB1, CCNE2, MYBL1, ATAD2, SOX5, CDC25A, CDC6, GTSE1

Study: PMID:18713946
Link: http://genesigdb.org/genesigdb/signaturedetail.jsp?signatureId=18713946-Table2
